Organism: Rattus norvegicus
Source: Gene Ontology annotations
Aspect: biological process
Evidence codes: IDA direct assay; IMP mutant phenotype

Genes annotated directly (2):
- Gnpnat1 (glucosamine-phosphate N-acetyltransferase 1): involved in, IDA PMID:3792612
- Ogt (O-linked N-acetylglucosamine (GlcNAc) transferase): involved in, IDA PMID:12054585; IMP PMID:18539296

Further genes annotated to more specific terms (3):
Gfpt1 Gnpda1 Gnpda2

GO term: D-glucosamine metabolic process
The chemical reactions and pathways involving glucosamine (2-amino-2-deoxyglucopyranose), an aminodeoxysugar that occurs in combined form in chitin.
Identifier: GO:0006041
Synonyms: chitosamine metabolic process; chitosamine metabolism; glucosamine metabolic process; glucosamine metabolism
Parent terms: is a amino sugar metabolic process
Child terms with annotated genes: D-glucosamine biosynthetic process (1); D-glucosamine catabolic process (2)
